CSRNP3 (cysteine and serine rich nuclear protein 3)
Homo sapiens, ChEA3 tissue library, pancreas

Content: genes co-expressed with the factor in samples of this tissue

Co-expressed genes (300):
MTMR7, RAB3C, PGR, TMEM178B, PDE3B, PAK3, NRXN1, ST8SIA3, FRRS1L, FAR2P2, ENAM, UNC79, HS6ST3, CHST9, ELAPOR1, A1CF, TMOD2, PLPPR4, NOL4, NLGN1, GCH1, CYP4V2, ENPP2, CLOCK, ST18,
GALNT13, TMED8, APC, GRIA3, ARFGEF3, KLHL42, RAB3B, CTA-246H3.8, SCN3B, ENPP1, TMEM236, NRCAM, NMNAT2, SLC7A2, GNAI1, PARM1, GRIA2, HTR1F, WNK3, CACNA1D, PEG3, ESRRG, AKAP11, ETV1, KCNB2,
CNTN1, MAP3K15, MYO3A, FAP, EPB41L3, SEPTIN3, CNTN4, STXBP1, PRLR, JAKMIP2, WDFY3, DMXL2, DZIP3, PAPPA2, SKIC3, FNDC3A, NCAM1, CACNA2D2, ASTN1, RP11-407N17.3, KIAA0319, FGF12, ATP9A, KL, SLC25A53,
SMARCA2, MLIP, SLC4A10, ITPR1, MAPK10, GABRB3, ARHGEF9, NBEA, GRK3, RCAN3, TRIM2, HCFC2, GRIK2, ADGRG2, PDK3, ZSWIM5, SLC6A4, RAB3GAP2, CEP126, PREPL, KCNJ6, SNAP91, SLC16A9, PLCXD3, FOXP2,
DACH1, FAM135A, SEMA5A, LCORL, NFASC, ASXL3, LONRF2, PDE4DIP, SLC38A4, COG6, CACNB2, GPR119, CERKL, NAV1, FRY, ACVR1C, PLCE1, INA, TTC3, FSTL5, SLC7A14, ADGRG5, ZBTB41, RTN1, RADX,
CERS6, SLC4A8, VSTM2A, CADPS, CREB3L2, PCSK2, SOX5, PAX6, SESN1, VWA5A, MAGI2, NPAS3, RALGAPA1, SLC30A8, KIF5C, CHRNB2, ADCY1, PDZD2, PTPRT, ARMCX4, EPM2AIP1, RNF180, MBOAT4, TP53BP1, CLSTN2,
RNF150, LINGO2, FITM2, KCNIP1, RASGRF1, SIK2, LIG4, RAPGEF4, ANKH, SLC16A12, SLC7A8, PEG10, RALGPS1, FMN2, KIF3A, UNC13A, UBR3, PLPPR1, STXBP5, RAB9B, HEPACAM2, WDR7, AP3B2, KCNC1, TNKS,
HOOK1, PNMA2, GNAO1, KSR2, PBX3, SSR1, DIRAS2, DOCK3, MOB1B, TNR, RGS7, SGPP2, PCDH17, SGSM1, ATP10D, ZDHHC21, KCND3, PRKCE, BLTP1, PPP1R9A, EPB41L5, PLXNC1, STXBP5L, SNX29, CD46,
CLASP2, MAN1A1, GPRASP3, KLHL3, STK32A, HYDIN2, B3GALT2, ETFDH, TIAM1, KIF5A, TBC1D30, PNMA8A, NR3C2, SCN3A, APH1B, SIM1, USP34, PDE8B, MAP2, SYP, PCLO, ISL1, SCG2, KCNMA1, SNX13,
MGAT4A, BACE1, NALCN, HMGCLL1, LNPEP, FAR2P3, LRP11, KIF21A, MYO5A, SCN8A, SH3GL2, ARNT2, GLS, DNAJC6, SVOP, FAM135B, SERPINA10, APPBP2, SLITRK1, INPP5F, GPR75, CTA-246H3.11, MIGA1, GGA2, SLC17A5,
PAPSS2, YIPF6, GPR158, ZDHHC2, ILDR2, TSPYL3, PKD2, PAFAH1B1, CALM1, BTBD3, SV2A, SHISA7, GOLM2, MIA2, OTOGL, DSCAM, SERTM1, CDH10, VPS13C, C1QTNF3-AMACR, MYT1, PPM1L, SDK1, CDH18, ELL2,
STAM2, ZFYVE9, RFX6, RCAN2, MEIS2, ABAT, STXBP4, KIDINS220, PPM1K, MSI2, LMBRD2, HMGB3P32, CTXND1, ERO1B, CDS2, NEXMIF, SDC2, FBXL4, ICA1L, GAD2, SCG3, LRRC4, PJA2, LNPK, PCDHA5
